Organism: Mus musculus
Source: miEAA, miRTarBase mature

microRNAs (4):
mmu-miR-181a-5p mmu-miR-190a-5p mmu-miR-3097-5p mmu-miR-30e-5p

microRNA set: Gpm6a
